# SPZ1 (spermatogenic leucine zipper 1)

Organism: Homo sapiens
Source: ChEA3 tissue library, pancreas
Content: genes co-expressed with the factor in samples of this tissue

Co-expressed genes (300):
SPATA31D4, DUX4L46, GPR31, PRM2, FAM90A12, HTR3D, ACTL7B, MTCO1P1, RP11-775L16.1, GRAMD4P1, USP17L9P, DUX4L16, SPDYE15, RILPL2, AC009299.4, LRRTM4, LPAL2, NANOS2, PATE2, KRT71, ELOA2, GARIN3, LELP1, DUX4L19, LYZL6,
AC005034.2, ANHX, KNCN, RIMBP3, RP3-359N14.1, FYB2, GU182352.1, LINC02898, KIR3DX1, FAM90A24, DUX4L26, CLEC18A, CES3, IL6RP1, AC008132.13, RP11-822E23.5, AQP7, BBS5, AC007322.7, RP11-10O17.1, AMDHD1, NPAP1P6, BSNDP4, ST6GALNAC2P1, MRGPRX4,
DUX4L17, FAM231A, TMCC1P1, MED9, ADAM6, NOBOX, SPAG11A, ADH4, POTEB3, CLEC4E, KLK3, MS4A4E, BCRP2, RP11-69H7.2, DNM1P34, CLEC18C, SUCLG2P4, RP11-56P9.10, DNM1P51, GOSR1, CICP19, REXO1L1P, RP11-358N4.3, C12orf60, BPIFB6,
DUX4L18, FRMD1, REXO1L2P, TSSC2, RP11-19P22.7, TTC7B, RP11-74M13.4, ST8SIA1, CAPS2, GTF2IP13, AC010141.6, SPPL2C, RP11-285M22.2, C1QTNF9, RP11-554D14.1, OPN4, DMRTB1, C4BPB, GOLGA8DP, SIRPB1, RP5-947P14.2, GADL1, SLC22A20P, MYOD1, TSPY3,
BX004987.1, METTL21A, CABP1, OR2M1P, LRTM2, CICP26, PLA2G2F, ACSM5P1, CHP2, OTOG, SAPCD2P4, TLX2, ANKLE1, PPP1R26P5, SLC38A9, LPO, ZAN, ACOT11, ABHD17AP7, OR4B1, CLUHP1, RP11-395C17.1, CKBP1, RP11-81M19.1, OR4S1,
OR1I1, KCNE1, KLHL33, DRD5P2, MOXD2P, SLC14A2, CNN2P7, TBC1D29P, RGR, ARL17A, RP5-1000K24.2, DNAH11, FOXN4, MS4A6A, ACSM2A, ZNF562, OR11A1, KRTAP10-5, PPP1R26P3, RP11-583F24.4, CICP11, CFAP92, TUBB1P2, RP11-107P7.6, SLC7A15P,
VN1R4, FOXN1, RP11-564C4.4, MRPS5, ZNF200, FAM197Y8, CTB-25J19.1, DYNAP, CYB5R5, MFRP, ELK1P1, TTC34, SACK1A, ZNF470, OR2G6, ROCK1P1, CCDC27, CT476828.20, ZIC4, STARP1, PATE4, PRAMEF30P, MTO1, DUX4L33, KLF8,
LILRB5, FAM90A10, RP11-546B8.6, KYNU, MYO15A, SAPCD2P1, RP11-24M17.5, MYO5BP3, ANKRD20A19P, CDH8, PRR23B, RP11-192H23.4, CCDC125, RP11-1023L17.2, KRT3, PRORY, KCNB1, DLGAP2, RP5-1063M23.3, SLC2A5, STK33, RP11-347H15.1, TPH2, NF1P6, KLRD1,
SLC24A4, PRDM7, MZB1, HTRA4, PTCH2, C15orf40, SHANK1, KIAA2012, CYB5R4, WDR89, TTTY25P, RP11-427G18.1, PWWP2AP1, SMAD2, RP11-539D10.1, OR2H1, ALG11, CLN5, RP11-548K12.13, GOT1L1, SHC4, MCF2L2, GARRE1, CICP1, ERVW-1,
RP11-766F14.2, KRT77, RP11-395L14.13, RP11-726G1.1, AC006335.10, USP17L2, APOL4, RP11-419C19.1, RNFT2, LECT2, CFAP69, WTIP, EPS15P1, NTRK3, CACNB4, RP11-74K11.1, ASB10, SPATA31E2P, RP11-419C19.3, ZNF705G, SLC25A40, TBPL2, POU2AF1, CECR7, AGBL1,
MYF5, FGF13, HLA-DQA1, CABP2, SLC22A12, FTO, OTOF, FAM8A2P, TPCN2, AL023806.1, SMG1P7, TMEM107, GRIN2B, RP11-308D16.2, USP17L7, WDPCP, ACBD7, KIR3DL3, INO80C, CDH16, GAPDHP53, OR9G1, NPAP1P4, SYNPO2L, NEGR1,
USP17L23, OPN1LW, RP11-402K9.1, SPATA31E1, MYORG, AZGP1P1, CTCFL, PLCG2, HHLA2, POTEC, IGHV3-75, MAB21L4, AKR1B15, POM121L12, PCDHA4, GDF2, SPATA31A7, LCT, GOLGA8F, FAM90A23, HLA-L, MYO18B, RP11-794P6.2, RP5-1128N12.2, PPIP5K2
